Relations of Homo sapiens CSAD in curated interaction databases, through Pathway Commons

CSAD interacts with ANXA1 (IntAct/BioGRID) [PMID 21900206]; ANXA7 (IntAct/BioGRID) [PMID 21900206]; BMP2K (IntAct) [PMID 35452674]; CDKN1A (IntAct/BioGRID) [PMID 21900206]; CHMP4B (BioGRID) [PMID 31586073]; FZR1 (BioGRID) [PMID 33306668]; GSK3B (IntAct/BioGRID) [PMID 21900206]; MOV10 (BioGRID) [PMID 22658674]; NR1H2 (IntAct/BioGRID) [PMID 21900206]; PIN1 (IntAct/BioGRID) [PMID 21900206]; RAP1B (IntAct/BioGRID) [PMID 21900206]; RCC1 (IntAct/BioGRID) [PMID 21900206]; SH2B1 (IntAct/BioGRID) [PMID 25814554]; SMN1 (IntAct/BioGRID) [PMID 21900206]; SMN2 (IntAct/BioGRID) [PMID 21900206]; TK1 (IntAct/BioGRID) [PMID 21900206]; TOP3B (BioGRID) [PMID 35748872].